# ALTEPLASE

Organism: Homo sapiens
Source: DGIdb

Targets (20):
- APRT (adenine phosphoribosyltransferase): NCI
- TNF (tumor necrosis factor): NCI
- FOSL1 (FOS like 1, AP-1 transcription factor subunit): NCI
- CXCL2 (C-X-C motif chemokine ligand 2): NCI
- DES (desmin): NCI
- PIK3CG (phosphatidylinositol-4,5-bisphosphate 3-kinase catalytic subunit gamma): NCI
- PRL (prolactin): NCI
- ADM (adrenomedullin): NCI
- NRAS (NRAS proto-oncogene, GTPase): NCI
- ITGA2B (integrin subunit alpha 2b): NCI
- ACP5 (acid phosphatase 5, tartrate resistant): NCI
- CSPG4 (chondroitin sulfate proteoglycan 4): NCI
- NRG1 (neuregulin 1): NCI
- SPP1 (secreted phosphoprotein 1): NCI
- NTF3 (neurotrophin 3): NCI
- PLG (plasminogen): activator; ChEMBL, NCI, TTD, TdgClinicalTrial
- IL1B (interleukin 1 beta): NCI
- FGA (fibrinogen alpha chain): TEND, TdgClinicalTrial
- BDNF (brain derived neurotrophic factor): NCI
- SMAD7 (SMAD family member 7): NCI
